# Myf5 (myogenic factor 5) (part 1 of 2)

Organism: Mus musculus
Source: TFLink, small- and large-scale evidence

Targets (3879):
Paics, Aebp2, Slc10a3, Tlcd4, Ptprk, A430033K04Rik, Bpifa3, Ntn3, Pla2g15, Dnali1, Txndc5, Arhgap17, Chd9, Usp34, Zfp597, Ido1, H2ac11, Gask1a, Tpcn1, Arhgap42, Arhgdig, Wdr90, Arl5b, Creld1, Akap1,
Hsp90b1, Egf, Rnf213, Trim54, Myh7b, Cep41, Ncoa4, Tcerg1, Tuba4a, Mmachc, Lyar, Daglb, Zswim4, Dusp15, Sspo, Uba2, Aste1, Ube2q1, Naa16, Dop1a, Atp5f1b, Oas1e, Laptm5, Tnik, Nfkbil1,
Skic8, H4c1, Rpl3, Fam222b, Bace1, Zfp68, Chrnd, Rab44, Slc4a10, Cenpu, Itgb5, Slc35b4, Reep4, Cfap184, Dapk2, Dcun1d5, Dpcd, Serpinh1, Stk10, Adi1, Ippk, Spata7, Zmynd12, Caprin2, Txn2,
Ago2, Ifitm2, Agxt, Pou4f1, Ctsa, Id3, Zbtb41, Ik, Gatd1, Arl4a, Mphosph6, Tmem94, Ubac2, Ccdc157, Golgb1, Serpinf1, Cracr2a, Ttc7, Mgat5b, Phkg1, Vps13b, Rnf141, Osbpl1a, Mthfsd, Pinlyp,
Fitm2, Mertk, Zfp54, Ablim2, Tpbg, Rb1, Sppl3, Kif5b, Inha, Syne1, Dusp14, Tmem42, Rps23rg1, Sgpp1, Mef2b, Slc6a9, Gadd45b, Rap1gap2, Zfp740, Plekhf2, Pou2f2, Tango2, Rabgef1, Kctd17, Setd3,
3110001I22Rik, Cep63, Ddx46, Ctps1, Ppp2r5c, G6pdx, Clu, Urod, Taf11, Cd164, Ube2v1, Papolg, Fbxo28, Pcgf2, Rrm2, Tsr1, Fadd, Lrtm1, Rnaseh1, Syngap1, Tnp2, Marchf8, Shf, Lima1, Npat,
Cdc37l1, Rab23, Ap3b1, Klk11, Map3k1, Glis3, Nit2, Slc25a34, Pgk1, Lysmd3, Stimate, Ppm1h, Edf1, Nuggc, Prkd1, Snx3, Ipo8, Naa50, Sgcg, Rex1bd, Abhd10, Rgs3, Wdr77, Serpina3f, Ranbp6,
Lsmem1, Ivd, Tns3, Lsr, Add3, Mrpl16, Sdf2, Ypel5, Ogn, Srsf4, Slc39a1, Tmem232, Os9, Rhbdf2, Ghrh, Tardbp, Prpf40b, Echdc2, Man2b2, Plscr1l1, Plin2, Nf2, Bbs9, Fut4, Mdm2,
5730596B20Rik, Ntpcr, Mob4, St3gal5, Socs2, Acad11, Klf9, Slco4a1, Ghrl, Mamstr, Polr3e, Ecpas, Bfar, Naa25, Tcf12, Rfx3, Atf6, Ephb3, Tfpi, Nono, Dennd10, Ubap2, Arpc2, Lpl, Arl16,
Tmem45a, Cdh15, Snai3, Gcc2, Cerkl, Hdac5, Tle6, Slc25a11, Saxo2, Sh3bgrl, Rora, Ythdf3, Tmem217, Aldh1a3, Rab35, Larp4, Ccdc97, Unc13a, Myl9, Rassf3, Fbxw11, Rnf19b, Emc10, Zfp276, Arl6ip5,
Dmp1, Spryd7, Meox1, Tgfbrap1, Agtrap, Ric8b, Coq8b, U2af1, Clip1, Mrps23, Vcpkmt, Thg1l, Rmi2, Ncbp2, Dbt, Rcan1, Ssx2ip, Spsb2, Ppp2r1a, Nudt1, Pgm2l1, Scn3b, Tmod4, Mllt11, Pkhd1l1,
Maged1, Khk, Popdc2, Snx14, Tspan32, Zfp746, Ccdc126, Osbpl10, Eeig1, Nampt, Ifi30, Myod1, Gsta4, Piezo1, Fgf1, Gatad2a, Cox16, P3h1, Alkbh1, Dctn3, Nprl2, Rictor, Dennd2d, Gyg1, Rab34,
Cystm1, Ensa, Hapln4, Fblim1, Stxbp5, H2ac13, Dixdc1, Fancd2, Pde1a, Entrep2, Atg9b, Odr4, Aldoc, Igf2bp1, Iglon5, Irf3, Scgb1c1, Zfat, Duox2, Tank, Pdzk1ip1, Flna, Schip1, Gm42878, Cnot12,
Lrba, Gtpbp2, Spata6l, Madd, Tbx3, Zmynd10, Asf1b, Dmac1, Aldh2, Phf20, Ptk2b, H3-3a, Klhl11, Hs2st1, Ppp2r3d, Aanat, Hgfac, Tti1, Cirsr, Cyb561, Dhx16, Arglu1, Spsb1, Tmem101, Otud5,
C9, Pdzd2, Adgrl3, Alox12b, Atxn10, Ttc39c, Ak5, Mus81, Stk36, Srsf5, Adar, H2ac8, Fam117a, Ulk3, Rhobtb1, Gtf2h2, Apc, Agpat3, B3gnt9, Etv1, Zic3, Echdc1, Rtel1, Aftph, Cuedc1,
Natd1, Btbd10, Ormdl1, Spaca7b, Trpm4, Mogat1, Nrbp1, Mettl16, Elavl2, Zfp593os, Fam3c, Usf3, Card10, Nfe2l2, Numb, Pdgfc, Oxsr1, Azin2, Pdxk, Tbx18, Slc39a3, Ift172, Zfp382, Chmp4b, Col5a1,
Nlk, Ly96, Rsrc2, Eif5b, Neb, Mfap1a, Osbpl7, Map4, Vps26a, Glt28d2, Gse1, Dbi, Pno1, Scube2, Faxdc2, Chrdl2, Gstm5, Ubr3, Srrm2, Ccbe1, Dnajc13, Mtfr1l, Usp6nl, Ggact, Nr6a1,
Ints9, Mars1, Parp9, Nup153, Zfpm1, Tnr, Ubxn11, Tent5a, Llgl1, Ryk, Ank2, Capn3, Smad7, Clec2l, Cyrib, Trmt112, Fn3krp, Hap1, Amigo1, Cfap97d1, Pes1, Dyrk2, Csnk1a1, Nktr, Slc49a4,
Mrpl18, Pdia5, Neil3, Bdkrb1, Clcn5, Uhmk1, Capn15, Gpsm1, Sec23ip, Enpp4, Tppp3, Ifi47, Fam20c, Rasgrp2, Marchf2, Gpt2, Evi5, Nlgn2, Slc1a5, Pick1, Slc4a3, Atp7b, S100a4, Hrob, Mrpl9,
Pomgnt1, Msh3, Psap, Pank2, Lsm6, Pdlim4, Rabgap1l, Rhof, Nppa, Zfp81, Phldb1, Serinc2, Tigar, Vps4b, Foxd2, Thumpd3, Gm11175, Rfc5, Lca5l, Trit1, Napepld, BC024978, Fam20a, Sox4, Mgst2,
Ryr3, Map2k3, Bag6, Dab2, Tst, Pepd, Trim72, Nhs, Zbtb33, Tars2, Zfand2b, Sh3bp5l, S100a3, Dyrk3, Sipa1l3, Atp23, Akt2, Hexd, Psen2, Timp3, Pde4c, Gng12, Il6, Rnd2, Cfdp1,
Ccn5, Lefty2, Gpx7, Dlg3, Phf10, Caap1, Nop56, Denr, Spg7, Sec24a, Suox, Mctp1, Pcmtd1, Dpep1, Fbxo48, Dync2h1, Agl, Myoz3, Psmd12, Slc4a8, Tph2, Nat8f4, Zfp281, Ckm, Pafah1b3,
Insr, Dnajb5, Nudt14, Pigm, Nbl1, Arih2, Cdc73, Phka1, Ccl25, Akr1b10, Srp9, Invs, Mmp14, Fggy, Mmd, Lats2, Zfp568, Ska2, Foxm1, Wnk1, Nsg2, Prkcd, Pbxip1, Psme2, Etfdh,
Efemp2, Diaph2, Tmem131, Gucd1, Tia1, Slc7a5, Lrp1, Numa1, Rap1a, Samd4, Tcf4, P2rx6, Ciao1, Znhit6, Ndufs5, Gapdhs, Irf2, Zfp101, Atf7ip, Nat9, Arpc3, Mrpl11, Rpe, 6430548M08Rik, Pofut1,
Sec23b, U2af1l4, Tas1r1, Gas2l1, Zfp945, Gm21738, Wdr31, Tmcc3, Xrcc3, Fbxo9, Cebpz, Cic, Erlec1, Ccdc12, Ap2m1, Mybl2, Efcab11, Uck2, Atp11c, Islr2, Zfp948, Rpa3, Orai2, Ogfrl1, Svil,
Uba6, Rbms2, Rnf122, Ubl3, Scamp1, Tmem143, Sdhaf3, Eipr1, Slc23a2, Zfhx2, Slc68a1, Cimip2b, Rnf130, Dhx34, Cnn3, Tmem106b, Zfp622, Srpk3, Chmp6, Nfix, Dlg5, Dus4l, Copz1, Mpv17, Zfp109,
Mrpl43, Fnip2, Fv1, Ptpn22, Ly6e, Dnaja1, Plxdc2, Pvalb, Mxra8, Selenov, Pnpla2, Thra, Mgst1, Igsf11, Ppp4r3b, Rasl10a, Nrf1, Tcirg1, Stx4a, Rgmb, B430305J03Rik, Zbp1, Hmgn2, Mx1, Cad,
Borcs8, Zbtb38, Glyr1, Ankar, Ctf1, Snrpc, Tiam1, Hsp90ab1, Muc4, Tdrkh, Sptbn1, Capza2, Bri3bp, H2ac23, Brd4, Hsd17b14, Clic1, Stk40, Babam2, Zfp655, Angpt1, Prr14, Pop1, Chrng, Pls3,
Tmod1, Surf1, Clp1, Zfp729b, Rabac1, Caprin1, Rhno1, Gbe1, Tdrd7, Trappc10, Trim56, Atcay, Actr1b, Gtf2ird2, Pyroxd1, Mst1, Rer1, Bbc3, Hoxa3, Irf1, Creld2, Abcb8, Ccnt1, Dmwd, Pitpnm1,
Mettl21a, Crp, E4f1, Atg4a, Naglu, Nsmce4a, Cd300c, Mtmr12, F8, Foxn2, Septin4, Apol7a, Cmss1, Gpaa1, Skil, Mfap5, Vax1, Oc90, Mapk9, Amer1, Plgrkt, Tmem182, Septin7, Upk3bl, Enpp3,
Fgd6, H2-T13, Zfp938, Hspa1b, Tmed8, Rcor1, Tesk2, Tnfrsf11b, Thap1, Scly, Rnf44, Gpr135, Mmd2, Aimp2, Actc1, Clic4, Slc36a1, Golga7, Grep1, Fmc1, Cilp, Rnaseh2c, Usp10, Cabyr, B4galt5,
Ubap2l, Top3b, Grhl1, Rasa4, Lemd2, Nav3, Asic3, Pip4p1, Ankrd9, Angpt4, Chchd1, Top1, Zdhhc12, Prmt5, Plpp7, Arfip2, Znrf2, Rufy2, Myo9b, Swsap1, Itpk1, Gm14190, Tsnaxip1, Tlcd1, Socs1,
Bmf, Gm6034, Cadm2, Megf11, Ankrd24, Rusc1, Dhcr7, Aldh1a1, Sqstm1, Nipal1, Krt33a, Rbm15b, Eif4b, Ift70b, Igf2bp2, Arhgef19, Zfp507, Wdr33, Irx2, Spg11, Pabpc1, Ptgfrn, Hmgn1, Atp6v0a4, Sema5a,
Arpc1a, Cyld, Trpm5, Asic4, Slc35b1, Coro2a, Mtus1, Cited1, Thop1, Nos2, Itgb1, Syde2, Aasdh, Eif1b, Smad1, Atp8a1, Anxa5, Ubiad1, Iffo2, Robo3, Rab7, Gm5475, 1810010H24Rik, Zfp446, Dok7,
Disc1, Orai1, Dock10, Get4, Gm10722, Mgat1, Lamtor3, Myo7a, Lpin3, Exoc5, Pid1, Pfdn4, Pip4k2a, Pcdh18, Palld, Slc2a9, Zfp800, Pfn1, Zkscan14, Ipp, Gpi1, Tbc1d22b, Tnfaip1, Gm10717, Rtn4,
Txndc9, Mafg, Avil, Aida, Gm10720, Pkia, Nars1, Cenpi, Ift122, Rnf31, Arhgef10, Adcy8, Mtco1, AW551984, Kdm5a, Npc2, Ilk, Chrna1, Czib, Pex12, Pum2, Fastkd1, D030025P21Rik, Armcx2, Rabl2,
Tbc1d24, Zfp35, Serpinb8, Usp54, Magohb, Col16a1, Krtap10-23, Ptges3, Mtco2, Pimreg, Pms1, Klhl40, Htra2, Usp28, Mospd2, Rgs8, Nisch, Ptma, Sil1, Airim, Rb1cc1, Rfxank, Tctn1, H2bc7, Tfrc,
Ankle1, Cstf2, Rad50, Epha1, Phf21a, Tbc1d10a, Stk33, Rnf121, Eno1, Traj33, Lrrtm2, Gba2, Fbn1, Il4ra, Rnf7, Mrps18c, Ikzf2, Cox6a1, Tep1, Gpr20, Pdzd4, Kalrn, Bsn, Mrfap1, Usp21,
Dhtkd1, Lzts2, Rgs11, Fam3a, Mfsd2a, Xkrx, Vgll4, Rnf135, C1galt1, Zfp688, Metap2, Sema4c, Slc60a2a, Rhoj, Tbcb, Kif18a, Mpnd, Tmem87a, Aldh3a1, Pard3, Wdr59, Chst11, Phka2, Sh3gl1, Mapkapk5,
Zfand1, Pigz, Asb15, Zdhhc8, Mapkapk2, Pcyox1l, Tmem63a, Tada2a, Llph, Commd7, Larp4b, Ltbr, Tspan12, Nfic, Kcnn2, Cmc2, Espnl, Becn1, Pfkfb2, Arf4, Tarbp2, Bcas2, Ankrd40, Peds1, Syne3,
Tut4, Mkrn1, Zdhhc9, Mlf2, Spry4, Mylpf, Irak2, Tet3, Nfx1, Fkbpl, Zdhhc4, Zfp771, Grb2, Vezf1, Mindy4, Sntb1, Cryl1, Taf6l, Cln6, Macf1, Clta, Lingo2, Maea, Neurl4, Cenpt,
Ube2e2, Rundc1, Col12a1, Rbm5, Tasp1, Nxph4, Trav13-2, Snip1, Tmem116, Derl1, Cgrrf1, Fgfr1, Slc41a2, Arb2a, Rara, Ccng1, Rad54l, Gls, Ube2j2, Ddx49, Rsbn1, Neil1, Pde7b, Col3a1, Cep295nl,
Mnat1, Clptm1l, Cpa6, Tmem9b, Spryd4, F2r, Cpeb3, Cibar2, Slc25a25, Ankrd22, Casp2, Adck5, Pik3r3, Adipor1, Itih4, Zup1, Cep72, Apol10b, Ddb1, Arhgap11a, Notum, Mavs, Hemk2, Mt-Cyb, Fth1,
Commd5, Bgn, Bdnf, Creb5, Chd7, Snrpa, Ssbp1, Lrrn3, Syngr4, Pitpna, Lap3, Rhoq, Ier3, Trim46, Cox6b1, Myl6b, Zfp599, Xpa, Rufy4, Myo10, Mrpl4, Slc39a14, Ablim1, Lims1, Gapdh,
Exoc4, Zbtb12, Gatc, Ado, Pitx3, Asb7, Vars2, Krtap1-5, Psenen, Cmklr1, Mettl15, Polr3h, Vcan, Pcdh19, Tnfrsf9, Filip1, Fate1, Rpl9, Rad21, Pigv, Myc, Hps5, Rdx, Usp2, Trim7,
Bub1b, Coro7, Sgpl1, Nbr1, Sgca, Mxra7, Irx1, Rps19, Tpst1, Nckap1, Zfp710, Arfip1, Usb1, Plagl1, Fbln2, Taf4, Ptpn4, Epb41l4a, Ddah2, Acsl1, Gclm, Sp7, Tspan33, Kank2, Nt5c3,
Aox1, Anks1, Primpol, Dact3, Tcf3, Prkar1a, Mat2b, Lox, Mocs1, Mcee, Ptgs1, Zfp668, Kars1, Gm28778, Stxbp6, Ncbp2as2, Chst15, Slc25a35, Prdx5, Fam133b, Rpl38, Adamts17, Pomt2, Eif4g3, Jcad,
4933424G06Rik, Acbd5, Tada2b, Trim68, Rpusd2, Cx3cl1, Cklf, Ston2, Map1lc3b, Chchd3, Ptges, Prxl2a, Mrps17, Mrpl27, Eloc, Fgf20, Ube2h, Itga2b, Coil, Saa3, Hmgb1, Yars1, Upf1, Ptpn23, Zfp787,
Fcf1, Ints6, Dcps, Gm10778, Ndufa1, Yipf6, Oxsm, Tapt1, Ano10, Mtmr4, Morn5, Anxa4, Zpld1, Arhgap22, Vps13c, Zfp335, Rrp1b, H3c2, Kif5c, Nol9, Pmpca, Rnf6, Rbm39, Mrpl30, Kmt5a,
Rdh5, Myo1c, Rpl36, Cnot10, Smarcd3, Gtpbp8, Syt17, Tdp1, Bend3, Galnt9, Ttf1, Mrpl44, Sec61a1, Tmem39b, Tmem168, Ufd1, Dld, Miip, Naa15, Synpo2l, Arfgap2, Col4a2, Awat2, Ccdc171, Me3,
Ckap2, Ube3c, Rpf2, Mmgt2, Styx, Cyb5d1, Ssbp4, Psmd10, Ghr, Dennd3, Zbtb49, App, Ano9, Rptor, Abhd14b, Arhgap24, Dbpht2, Rnf167, Gnaz, Plekha1, Rps23, Rnf139, Tnip1, Alg5, Cd28,
Egfl7, Gdpd1, Map2, Hsp90aa1, Arhgap23, Ggcx, Polr2l, Usp53, Golga1, Dram1, Chordc1, Nudt16, Ing3, Cfap20dc, Lmln, Itprid2, Recql4, Klhl41, Coxfa4, Fam178b, Mitd1, Evi2a, Wdsub1, Uggt1, Cog2,
Rpl8, Tpm4, Sec16a, Fmn1, Gdpd2, Cacna1s, Scyl2, 2210016L21Rik, Fkbp1a, Plpp6, Mrpl1, Amotl2, Cacng1, Cd80, Dph6, Snapc3, Vps50, Itpripl1, Pkd2l2, Baz1a, Nelfb, Ckap5, Ddc, Ascc2, Capzb,
Rapsn, Spata6, Dmpk, Sbf2, Eef1akmt4, Cyp20a1, Anapc10, Pcm1, Spta1, Cped1, Armc7, Coro6, Cth, Mlycd, Alg12, Tmbim1, Pknox2, Plk3, L2hgdh, Paxx, Bcl7c, Helb, 2310022A10Rik, 2810021J22Rik, Gtf2i,
Tubgcp5, Rhbdf1, Churc1, Adamts7, Kremen2, Wwp2, Pmp22, St6galnac2, Cep250, Mapre2, Tmcc1, Spty2d1, Nr1d2, Lhfpl6, Adamts6, Ndufa8, Wipf1, Eif3a, Impact, Rps20, Ticrr, Ripply1, Vcp, Farp1, Ehmt1,
Vstm5, Cnpy4, Ss18, Rfk, Pold3, Rgs7, Grm8, Psmd4, Arnt, Smdt1, Zc3h12c, Kif23, Brms1l, Nnmt, Usp46, Scrib, Mx2, Uvrag, Tns1, Tecpr2, Ifngr1, Hapln1, Mettl22, Galntl5, Xxylt1,
Zfp644, Smpd1, Strip1, Mtnr1a, Gpx3, Crip2, Dnajb4, Coq2, Timp2, Rxfp1, Map2k2, Trgv7, Ssh2, Pkp2, Adamts9, Arf3, Inka2, Gm1587, Kbtbd8, E2f3, Stmn4, Lrig3, Mlec, Wwp1, Ppp1r11,
Pex5, Dhrs13, Msto1, Zscan21, Plag1, Id1, Apobec1, Hjv, Rras2, Mief2, Fkbp14, Rnasek, Rab2b, Zmynd8, Ptbp1, Ap1s3, Onecut2, Ppp2r5b, Cdiptos, Zfp182, Dbndd1, Pla2r1, Tiparp, Pex3, Aldh3b1,
Dtx3l, Ptprc, Alms1, Tfam, Arhgdia, Ubxn1, Lsm14b, Klf4, Homer1, Kcnt1, 1700069L16Rik, Tfeb, Hspbap1, Lnpep, Rpn2, Neu1, Pik3c3, Abtb2, Exoc6, Adam32, Ergic3, Sorbs2, Pigo, Huwe1, Wdr83,
Traf3, Mib2, Nrm, Atp6v0a1, Cops6, Sumo3, Tmem229b, Lgals3, Tlk1, Fam193a, Fchsd1, Chit1, Itgb3, Gm20695, Usp31, Fchsd2, Rrp1, Rps2, Pdhx, Inpp4a, Thoc7, Zfp637, Cflar, Slc12a2, Emc8,
Lyplal1, Mgat4b, H2-K1, Myog, Ormdl2, A930003A15Rik, Gadd45a, Bet1, Ufl1, Rbms3, Rps15a, Htr2b, Slc30a9, Kctd21, Cwc25, Cks2, Ndufaf7, Ank1, Pthlh, Dlg2, Aagab, Efnb2, Napa, Rnf216, Fam98a,
Zfp280c, Zfp13, Myo6, Tac4, Hdac9, Rangap1, Agtpbp1, Kif2a, Vps16, Abcb9, Uqcrq, Ap2a2, Skida1, Chrm4, Meltf, Gsdme, Ssbp2, Ano3, Jarid2, Gm973, Map3k12, Nabp2, Smim1, Taf13, Setd2,
Sorl1, Trmt1, Zfp143, Arap1, Stag1, Tmigd1, Ankub1, Oard1, Naprt, Ccdc88b, Dipk1b, Cep68, Slc38a2, Glipr2, Sir2l1, Il17rd, Timm29, Ifnar2, Usf1, Pias1, Nek7, Ppp1r3f, Pcf11, Bcas3, Dedd2,
Ampd2, Acsl6, Mfng, Aldoa, Emc3, Rbm10, Epb41, Gmpr, Zfp113, Sec16b, Gm28043, Mbd4, Cirbp, Tmie, Dzip3, Med13, Cdk2ap1, Tanc1, Lsm5, Pdia3, Vegfa, Stn1, Wdfy2, Tmem120b, Xkr6,
Eif2s2, Naa60, Upk2, Myh1, Tubd1, Lrrc8b, Slc26a2, Mss51, Ndufa2, Dexi, Pacsin2, Trim62, Nadsyn1, Clcn3, Cpn1, Tpm1, Lpar6, Xrn2, Plekhm2, Dalrd3, Or6b3, Acot4, Nrg4, Mtmr1, Lzts3,
Dnajc10, Ehbp1, Adamtsl5, Rab3c, Rmnd5b, Rpl17, Sun1, Naxd, Ap3s2, Meig1, Trmt10a, Gata4, Rmdn3, Rpl41, Rap1gap, Aatk, Haus8, Rcn2, Zfp658, Slx4, Abcb1b, Nhej1, Rrs1, Map3k3, Mc3r,
Arhgap19, Taf1d, Gpr146, Hdac10, Epg5, Tomt, Slc7a7, Zfp41, P4ha2, Trhr2, Wdr55, Ttc39a, Znrf1, Rpl15, Miga2, Dusp6, Trip6, Nrgn, Camk2g, Ppil2, Morc4, Pcnx3, Dgkd, Litaf, Wdr91,
Slc4a2, Rapgef3, Tmprss7, Slc11a2, Ciz1, Slc16a11, Atp6v0c, Tubb5, Col8a1, Lgr6, Sin3a, Smarcc1, Rassf1, Inpp1, Rpa1, Cdc25b, Hectd3, Duoxa2, Megf9, Ttc28, Spart, Tcaf1, Ntaq1, Il33, Sema4b,
Decr2, Pdk1, Pitrm1, Stambpl1, Rhbdl3, Brap, Ppip5k2, Gm9821, Ric8a, Tspyl4, Ptrh2, Trpc4ap, Xntrpc, Slc16a13, Ift38, Phtf2, Emsy, Bmp8a, Ogdh, Hdc, Tyw2, Ddx47, Pnpla6, Mphosph10, Secisbp2,
Tmem191, Arhgef37, Hspb6, Inf2, Zmym4, Rbm15, 1700122O11Rik, Fitm1, Arpc1b, Mtmr11, Hivep3, Smpd3, Rtca, Slc7a2, Traf3ip3, Kmt2e, Hnf4a, Cyb5r3, Snw1, Gucy1a2, Clstn3, Kmt5b, Clec3b, Acadvl, Dpy30,
Lrrc4c, Aldh3b2, Arhgef15, Carns1, Ganc, Mta3, Ankrd23, Ftdc1, Emx2, Ptbp2, Pank1, Esyt1, Pfkm, Steap3, Vps51, Mindy1, Ccl9, Zfp638, Zfp952, Naaa, Rfx7, Prrc2b, Prob1, Ctrb1, Tstd2,
Btbd8, C1qtnf5, Il5, Nt5c2, Tmed10, Aldh16a1, Ube2d2a, Sult2b1, Ptk7, Greb1, Stoml2, Cdk8, Cfap251, Gspt2, Ank3, Prmt9, Cimap1c, Apmap, Stox2, Ehd1, Rbm24, Tmem270, Dmxl1, Abhd14a, Borcs6,
Spcs2, Parp8, Mrpl42, Ddhd1, Eng, Dhodh, Apobec3, Tgfbr3, Sestd1, Acot7, Psmc3, Il10rb, Zfp960, Ccdc137, C1qtnf2, Tmod2, Fbxw7, Speg, Asb6, Babam1, Gm527, H2ac6, Insig1, Proser3, Hectd2,
Fkbp3, Atp5f1e, Pld3, Samtor, Dusp7, Hmcn2, Abt1, Rusc2, LTO1, Ccdc163, Cars1, Rab8a, Fam98b, Zfp764l1, Mbtps1, Zfp607b, Aar2, Asah1, Capn1, Ppard, Twsg1, Ddx59, Rbfox3, Ifit1, Glo1,
Erbb3, Tubb6, Csgalnact2, Mmp11, Tfb1m, Pik3cb, Ssb, Mamdc2, Chd8, Prss28, Adrb2, Mrpl33, Zzz3, Icmt, Ache, Snai2, Foxk1, Cytip, Pnck, Mras, Tnni2, Cacna1c, Osbpl2, Ppt2, Qrich1,
Atp5mc2, Pum1, Mpp2, Ythdf1, Rad51c, Stard5, Cggbp1, Disp1, Akr1b8, Adam10, Fbxl13, Musk, Slc5a3, Gm10719, Pdlim3, Pcx, Psmd13, Galk1, Gemin2, Kat6b, Ppp4r1, Samd15, Brca1, Lrrfip1, Ykt6,
Plxna3, Rdh13, Mtfr1, Trim26, Slc49a3, Kntc1, Lztr1, C130050O18Rik, Eprs1, Stat5a, Ssna1, Soat1, Nop14, Slc17a9, Yy2, Mri1, Cyp46a1, Slain2, Ptpa, Sbk2, Cobll1, Twnk, Dnm3, Rrp9, Dock9,
Imp3, Dgat2, Zc3h3, Cdhr3, Cstad, Nubpl, Ilkap, Hnrnph3, Rab11fip5, Hmox1, Yjefn3, Pitpnm2, Atf3, Gkap1, Mrgprh, Rmp64, Alg8, Cc2d1b, Dll1, Mtx3, Atf1, Trim47, Lsm2, Rnf149, Pkp4
